Organism: Canis lupus familiaris
Source: Gene Ontology annotations
Aspect: biological process
Evidence codes: IEA electronic annotation

Genes annotated directly (1):
- KIF3B (kinesin family member 3B): involved in, IEA

GO term: opsin transport
The directed movement of an opsin (a G protein-coupled receptor of photoreceptor cells) into, out of or within a cell, or between cells, or within a multicellular organism by means of some agent such as a transporter or pore.
Identifier: GO:0036372
Parent terms: is a protein transport
